Organism: Homo sapiens
Source: Harmonizome dataset InterPro Predicted Protein Domain Annotations
Set type: protein domain
Association: protein-protein domain associations by sequence similarity to domain signatures
Measurement: association by computational motif search

Genes (208):
PTPRJ, CSF2RB, EPHA7, OBSL1, IGSF22, EGFLAM, KIAA0319L, FLRT3, IL20RA, PTPRF, IL9R, PTPRK, PTPRU, IL12B, PTPRS, PTPRD, MYOM3, NCAM1, FSD2, TRIM46, FLNC, KIAA0319, LRFN2, FANK1, MID2,
SDK1, UMODL1, CSF2RA, ROS1, TTN, IL12RB2, FLRT1, IFNAR2, IL12RB1, IL21R, ROBO3, EPHB1, SORL1, PAPPA2, CNTN5, MYOM1, FNDC9, FNDC4, EBI3, IGF1R, CRLF1, SDK2, LRFN4, IFNGR1, IL2RG,
LRRN1, IFNGR2, RIMBP3, IL6ST, IL11RA, LRFN3, SNED1, EPHA4, SPEG, CNTN4, EPOR, NCAM2, TRIM9, IL20RB, CNTN2, FNDC3B, NDNF, LRRN4, PTPRM, PRTG, HCFC1, IL22RA1, HCFC2, TNN, FNDC1,
IL27RA, TIE1, CNTN1, PRLR, LRIT1, EPHA5, PTPRZ1, IL2RB, ANOS1, BOC, MYBPC1, LRIT2, AXL, INSR, TRIM42, MYBPC3, RIMBP2, MYOM2, CSF3R, USH2A, CNTN3, EPHB2, NEO1, IFNLR1, ATF7IP,
IL6R, MYBPC2, IL10RA, PHYHIP, IGDCC3, IFNAR1, COL7A1, MID1, LIFR, FN1, MPL, ITGB4, COL20A1, COL12A1, NRCAM, EPHA2, CNTN6, ROBO1, RIMBP3B, L1CAM, IL7R, IL23R, OSMR, EPHB6, LRRN4CL,
CMYA5, EPHB4, PHYHIPL, MYBPHL, MDGA1, INSRR, LRFN5, POMGNT2, CNTFR, ELFN2, NFASC, DSCAML1, TRIM67, ELFN1, EPHA10, FNDC5, ANKFN1, TRIM36, ATF7IP2, IL31RA, MYBPH, PTPRB, VWA1, FNDC7, TSPOAP1,
MDGA2, CHL1, IL22RA2, TNC, IL10RB, FSD1L, CRLF2, OBSCN, IL3RA, EPHA3, CRLF3, EPHA1, EPHA6, LRFN1, DSCAM, LEPR, IGSF9B, EPHA8, PTPRT, EPHB3, MERTK, IL13RA2, DCC, PTPRC, TNXB,
TNR, FNDC3A, ROBO4, TYRO3, NPHS1, FNDC11, IGDCC4, PTPRO, KALRN, LRRN3, CDON, COL14A1, GHR, FLRT2, RIMBP3C, IL5RA, ABI3BP, ASTN2, LRIT3, TEK, FNDC8, COL6A3, IGSF9, IL13RA1, IGFN1,
MYLK, F3, FSD1, PTPRG, ASTN1, ROBO2, IL4R, VASN

Gene set: Fibronectin type III
Link: https://www.ebi.ac.uk/interpro/entry/IPR003961
